Hdac8 (histone deacetylase 8)
Mus musculus, RegNetwork

Targets (93):
- Cbx5 (chromobox 5)
- Csnk2a1 (casein kinase 2, alpha 1 polypeptide)
- Esrra (estrogen related receptor, alpha)
- Gatad2a (GATA zinc finger domain containing 2A)
- H2ab1 (H2A.B variant histone 1)
- H2ab2 (H2A.B variant histone 2)
- H2ab3 (H2A.B variant histone 3)
- H2ac1 (H2A clustered histone 1)
- H2ac10 (H2A clustered histone 10)
- H2ac11 (H2A clustered histone 11)
- H2ac12 (H2A clustered histone 12)
- H2ac13 (H2A clustered histone 13)
- H2ac15 (H2A clustered histone 15)
- H2ac18 (H2A clustered histone 18)
- H2ac19 (H2A clustered histone 19)
- H2ac20 (H2A clustered histone 20)
- H2ac21 (H2A clustered histone 21)
- H2ac22 (H2A clustered histone 22)
- H2ac23 (H2A clustered histone 23)
- H2ac25 (H2A clustered histone 25)
- H2ac4 (H2A clustered histone 4)
- H2ac6 (H2A clustered histone 6)
- H2ac7 (H2A clustered histone 7)
- H2ac8 (H2A clustered histone 8)
- H2afb1
- H2aj (H2J.A histone)
- H2al1a (H2A histone family member L1A)
- H2al1b (H2A histone family member L1B)
- H2al1c (H2A histone family member L1C)
- H2al1d (H2A histone family member L1D)
- H2al1e (H2A histone family member L1E)
- H2al1f (H2A histone family member L1F)
- H2al1g (H2A histone family member L1G)
- H2al1h (H2A histone family member L1H)
- H2al1i (H2A histone family member L1I)
- H2al1j (H2A histone family member L1J)
- H2al1k (H2A histone family member L1K)
- H2al1m (H2A histone family member L1M)
- H2al1n (H2A histone family member L1N)
- H2al1o (H2A histone family member L1O)
- H2al2b (H2A histone family member L2B)
- H2al2c (H2A histone family member L2C)
- H2ax (H2A.X variant histone)
- H2az1 (H2A.Z variant histone 1)
- H2az2 (H2A.Z histone variant 2)
- H2bc1 (H2B clustered histone 1)
- H2bc11 (H2B clustered histone 11)
- H2bc12 (H2B clustered histone 12)
- H2bc13 (H2B clustered histone 13)
- H2bc14 (H2B clustered histone 14)
- H2bc15 (H2B clustered histone 15)
- H2bc18 (H2B clustered histone 18)
- H2bc21 (H2B clustered histone 21)
- H2bc22 (H2B clustered histone 22)
- H2bc23 (H2B clustered histone 23)
- H2bc24 (H2B clustered histone 24)
- H2bc26 (H2B clustered histone 26)
- H2bc27 (H2B clustered histone 27)
- H2bc3 (H2B clustered histone 3)
- H2bc4 (H2B clustered histone 4)
- H2bc6 (H2B clustered histone 6)
- H2bc7 (H2B clustered histone 7)
- H2bc8 (H2B clustered histone 8)
- H2bc9 (H2B clustered histone 9)
- H2bl1 (H2B.L histone variant 1)
- H2bw2 (H2B.W histone 2)
- Hdac1 (histone deacetylase 1)
- Hdac10 (histone deacetylase 10)
- Hdac11 (histone deacetylase 11)
- Hdac2 (histone deacetylase 2)
- Hdac4 (histone deacetylase 4)
- Hdac6 (histone deacetylase 6)
- Hdac7 (histone deacetylase 7)
- Hist1h2ap
- Hr (Hr, lysine demethylase and nuclear receptor corepressor)
- Ing2 (inhibitor of growth family, member 2)
- Macroh2a1 (macroH2A.1 histone)
- Macroh2a2 (macroH2A.2 histone)
- Mbd2 (methyl-CpG binding domain protein 2)
- Mbd3 (methyl-CpG binding domain protein 3)
- Morf4l1 (mortality factor 4 like 1)
- Mta2 (metastasis-associated gene family, member 2)
- Mta3 (metastasis associated 3)
- Phf12 (PHD finger protein 12)
- Phf21a (PHD finger protein 21A)
- Rbbp4 (retinoblastoma binding protein 4, chromatin remodeling factor)
- Rbbp7 (retinoblastoma binding protein 7, chromatin remodeling factor)
- Sall1 (spalt like transcription factor 1)
- Sap18 (Sin3A-associated polypeptide 18)
- Sap30 (Sin3A associated protein 30)
- Satb2 (special AT-rich sequence binding protein 2)
- Suds3 (suppressor of defective silencing 3 homolog (S. cerevisiae))
- Zfp217 (zinc finger protein 217)
